# Increased circulating IgG3 concentration

Organism: Homo sapiens
Source: Human Phenotype Ontology gene annotations

An abnormally increased concentration of the IgG3 subtype in the blood circulation.

Genes with this phenotype in their diseases (2):
- IFIH1 (interferon induced with helicase C domain 1): immunodeficiency 95 (OMIM:619773, 1/1)
- STIM1 (stromal interaction molecule 1): combined immunodeficiency due to STIM1 deficiency (OMIM:612783, 1/3)

Identifier: HP:0032297
Parent terms: is a Increased circulating IgG subclass concentration
